Coloboma of choroid and retina
Homo sapiens, Enrichr library Rare Diseases AutoRIF ARCHS4 Predictions

Set type: genes associated with a disease
Resource: https://amp.pharm.mssm.edu/geneshot/

Genes (200):
ABL1, ACVR2B, ADAMTS7, ADGRA3, ADGRL2, AFDN, AGO1, AJUBA, ALDH7A1, AMOTL1, AMOTL2, AP002962.1, APBB2, ARHGEF40, ASAP3, ATXN3, AUTS2, BCL9, CA14, CACHD1, CBX2, CBX5, CCDC14, CDH2, CDON,
CECR2, CEMIP2, CEP78, CGNL1, CHD4, CHD7, COL27A1, COL4A5, COL4A6, CSNK1E, CSRP2, CTNNB1, CTNND1, DAG1, DCHS1, DENND2B, DLG5, DOCK1, DPY19L3, EFS, ENAH, EP400, EPHA4, EXTL3, FAM241A,
FBN3, FBXL7, FERMT2, FGD1, FGFR1, FIGNL2, FKBP10, FMNL2, FRAS1, FXR1, FZD3, FZD7, GAS1, GJC1, GLI2, GLI3, GPC4, GPR161, GREB1L, HERC2, HIP1, HMGA2, HNRNPA0, HNRNPA1, HNRNPU,
IGDCC3, IGF2BP1, IGF2BP2, IGF2BP3, IL17RD, INTU, IPO5, IQCK, KCTD15, KDM5B, KIAA1328, KIRREL1, LAMB2, LGR4, LIN28A, LLGL1, LRP6, LRRN1, MAGI1, MBTD1, MEX3D, MIB1, MID1, MMS22L, MPDZ,
MTCL2, MYEF2, MYH10, NAV2, NEO1, NES, NFATC4, NID1, NINL, NLGN2, NOPCHAP1, NOTCH3, NXN, NYNRIN, OBSL1, PHLDB1, PIK3C2A, PKDCC, PLCG1, PLEKHA5, PLEKHG4B, PLXNA1, POGZ, POU3F3, PRRC2B,
PRTG, PTBP2, PTK7, PTPN13, PTPN14, PTPRG, PTPRS, QKI, QSER1, RASSF8, RCOR2, RGMA, ROBO1, RPAP2, SALL1, SALL2, SALL3, SASH1, SBF2, SDK2, SELENON, SEMA6A, SERPINH1, SFRP1, SGCD,
SH3BP4, SH3PXD2B, SKA2, SKIDA1, SMAD2, SMAD4, SMARCA1, SMO, SOX13, SOX21, SRGAP2, STON1, SYNE2, TAOK1, TBC1D16, TCF7L1, TEAD2, TEAD3, TENM3, TET1, TGFBR1, TIA1, TJP1, TLE1, TMEM98,
TNRC6A, TRIM24, TRIM71, TSPAN18, TTYH3, TYRO3, USP22, VANGL2, WDFY3, WTIP, WWC2, YAP1, YLPM1, ZIC5, ZMYM3, ZNF219, ZNF423, ZNF445, ZNF462, ZNF519, ZNF532, ZNF562, ZNF618, ZNF621, ZNF704
